copper ion transmembrane transporter activity
Rattus norvegicus, Gene Ontology annotations

Enables the transfer of copper (Cu) ions from one side of a membrane to the other.

Identifier: GO:0005375
Parent terms: is a transition metal ion transmembrane transporter activity
Child terms with annotated genes: P-type monovalent copper transporter activity (2)
Aspect: molecular function
Evidence codes: IBA biological aspect of ancestor; IDA direct assay; IEA electronic annotation; ISO sequence orthology; ISS sequence or structural similarity

Genes annotated directly (7):
- Atp7a (ATPase copper transporting alpha): enables, ISO
- Atp7b (ATPase copper transporting beta): enables, IDA PMID:9920665; IEA; ISO
- Slc11a2 (solute carrier family 11 member 2): enables, IDA PMID:9242408; ISO
- Slc31a1 (solute carrier family 31 member 1): enables, IDA PMID:23123662; IEA; IBA; ISO
- Slc31a2 (solute carrier family 31 member 2): enables, ISO
- Slc39a11 (solute carrier family 39, member 11): enables, ISS; ISO
- Slc46a3 (solute carrier family 46, member 3): enables, ISO

Shown not to apply (1):
- Slc31a2 : enables, ISO
